Organism: Mus musculus
Source: Alliance of Genome Resources curated wild-type expression
Aspect: anatomical structure

Genes expressed here (348):
- 9230104K21Rik: (TS23, RNA in situ)
- Abr: (TS26, RNA in situ)
- Acat2 (acetyl-Coenzyme A acetyltransferase 2): (TS26, RNA in situ)
- Ace: (TS26, RNA in situ)
- Adamts16 (ADAM metallopeptidase with thrombospondin type 1 motif 16): (TS26, RNA in situ)
- Adgra3: (TS26, RNA in situ)
- Adk: (TS26, RNA in situ)
- Aggf1: (TS27, RNA in situ)
- Agtr1a: (TS24, RNA in situ) PMID:7731139; (TS26, RNA in situ) PMID:7731139
- Aktip: (TS26, RNA in situ)
- Aldh1a2: (TS26, RNA in situ)
- Aldh7a1: (TS26, RNA in situ)
- Aldh9a1: (TS26, RNA in situ)
- Aldoa: (TS26, RNA in situ)
- Amer1: (TS22, RNA in situ) PMID:20503382
- Amer2: (TS22, RNA in situ) PMID:20503382
- Amph: (TS26, RNA in situ)
- Angptl2: (TS22, RNA in situ) PMID:21931791
- Ano1: (TS23, RNA in situ)
- Anp32b: (TS26, RNA in situ)
- Anxa13: (TS26, RNA in situ)
- Ap1m2 (adaptor protein complex AP-1, mu 2 subunit): (TS26, RNA in situ)
- Apc: (TS23, RNA in situ) PMID:21267068
- Aqp1: (TS23, immunohistochemistry); (TS23, immunohistochemistry) PMID:18618131
- Arfgap2: (TS27, RNA in situ)
- Arhgap24: (TS22, RNA in situ) PMID:21931791; (TS26, RNA in situ)
- Arl5a: (TS26, RNA in situ)
- Atp1b1: (TS26, RNA in situ)
- Bach2: (TS23, RNA in situ)
- Bach2os: (TS23, RNA in situ)
- Baz2a (bromodomain adjacent to zinc finger domain, 2A): (TS23, RNA in situ)
- Bcl6b: (TS23, RNA in situ)
- Bcl9: (TS23, RNA in situ) PMID:21267068
- Bmp2 (bone morphogenetic protein 2): (TS21, RNA in situ) PMID:9056639; (TS23, RNA in situ); 1 more
- Bmp4: (TS26, RNA in situ); (TS21, RNA in situ) PMID:9056639
- Bmp7: (TS21, RNA in situ) PMID:9056639; (TS22, RNA in situ) PMID:8799147; 1 more
- C130073F10Rik: (TS26, RNA in situ)
- C1qbp: (TS23, RNA in situ)
- Ca4: (TS26, RNA in situ)
- Cadm1: (TS26, RNA in situ)
- Casp4: (TS23, RNA in situ)
- Cbln4: (TS23, RNA in situ)
- Ccdc86: (TS23, RNA in situ)
- Ccnd1: (TS26, RNA in situ); (TS28, immunohistochemistry) PMID:21963425; 1 more
- Cd2ap: (TS25, immunohistochemistry) PMID:10913159
- Cdc14a: (TS22, RNA in situ) PMID:21931791
- Cdc42: (TS23, RNA in situ) PMID:21267068
- Cdh1: (TS26, RNA in situ)
- Cdh4: (TS27, RNA in situ) PMID:21963425; (TS27, RNA in situ); 2 more
- Cdh6 (cadherin 6): (TS26, RNA in situ); (TS23, RNA in situ)
- Cdk4: (TS26, RNA in situ)
- Cdkn1c: (TS22, RNA in situ) PMID:21931791
- Cecr2: (TS26, immunohistochemistry) PMID:33542446
- Celsr1: (TS26, immunohistochemistry) PMID:20843830
- Cep164: (TS27, knock-in reporter) PMID:31990917
- Chst2: (TS26, RNA in situ)
- Cited2: (TS26, RNA in situ) PMID:16498405; (TS27, RNA in situ)
- Clcn5: (TS26, RNA in situ)
- Cldn6: (TS23, RNA in situ)
- Clic5: (TS23, RNA in situ) PMID:21931791
- Clu: (TS24, RNA in situ) PMID:8354695; (TS26, RNA in situ)
- Coxfa4: (TS26, RNA in situ)
- Cpb2: (TS23, RNA in situ)
- Crim1: (TS25, RNA in situ) PMID:11084657; (TS22, RNA in situ) PMID:11084657
- Csnk1a1: (TS26, RNA in situ)
- Csnk1g2: (TS23, RNA in situ) PMID:21267068
- Ctnna1: (TS26, RNA in situ)
- Ctnnb1: (TS23, RNA in situ) PMID:21267068
- Ctsh: (TS23, RNA in situ) PMID:18346943
- Cttn: (TS27, RNA in situ)
- Cux1: (TS27, RNA in situ) PMID:8840273
- Cxcl12: (TS26, RNA in situ)
- Cxxc4: (TS26, RNA in situ)
- Cycs: (TS26, RNA in situ)
- Cyp1b1 (cytochrome P450, family 1, subfamily b, polypeptide 1): (TS23, RNA in situ)
- Dach1: (TS24, immunohistochemistry) PMID:11543628
- Dag1 (dystroglycan 1): (TS22, RNA in situ) PMID:7790379; (TS26, RNA in situ) PMID:7790379
- Dcdc2a: (TS26, RNA in situ)
- Dkk1: (TS23, RNA in situ); (TS23, RNA in situ) PMID:18346943
- Dld: (TS26, RNA in situ)
- Dll1: (TS23, RNA in situ); (TS23, RNA in situ) PMID:18346943; 4 more
- Dnmt1: (TS23, RNA in situ) PMID:30518531
- Dpf3 (double PHD fingers 3): (TS23, RNA in situ)
- Dpp4: (TS22, RNA in situ) PMID:21931791
- Dusp6: (TS23, RNA in situ)
- Dvl1: (TS23, RNA in situ) PMID:21267068
- Dvl3 (dishevelled segment polarity protein 3): (TS23, RNA in situ) PMID:21267068
- Dzip1: (TS23, RNA in situ)
- Edaradd: (TS23, RNA in situ)
- Efnb1 (ephrin B1): (TS22, RNA in situ) PMID:21931791
- Efnb2: (TS24, knock-in reporter) PMID:11729236; (TS27, knock-in reporter) PMID:11729236
- Egr1: (TS23, RNA in situ)
- Elavl1 (ELAV like RNA binding protein 1): (TS23, RNA in situ)
- Elk4: (TS27, RNA in situ)
- Emcn: (TS26, RNA in situ) PMID:16498405
- Emid1 (EMI domain containing 1): (TS23, RNA in situ) PMID:10322635; (TS22, RNA in situ) PMID:10322635
- Emx2: (TS23, RNA in situ)
- Enpep: (TS22, RNA in situ) PMID:21931791
- Enpp2 (ectonucleotide pyrophosphatase/phosphodiesterase 2): (TS26, RNA in situ)
- Epha7: (TS26, RNA in situ)
- Esrra: (TS23, RNA in situ)
- Etv4: (TS23, RNA in situ)
- Etv5: (TS26, RNA in situ)
- Extl3: (TS26, RNA in situ)
- Eya4: (TS23, RNA in situ) PMID:21931791; (TS23, RNA in situ)
- Ezr: (TS26, RNA in situ)
- Fgfr1: (TS26, RNA in situ)
- Fgfr2: (TS26, RNA in situ)
- Fhod1 (formin homology 2 domain containing 1): (TS26, RNA in situ)
- Fjx1: (TS25, RNA in situ) PMID:16145673; (TS22, RNA in situ) PMID:16145673
- Foxc2: (TS22, RNA in situ) PMID:21931791; (TS23, immunohistochemistry) PMID:29449451; 1 more
- Foxd1: (TS23, RNA in situ) PMID:21931791
- Foxk1: (TS27, RNA in situ)
- Frmd5: (TS26, RNA in situ)
- Frs2: (TS22, RNA in situ) PMID:15094036
- Frs3: (TS22, RNA in situ) PMID:15094036
- Frzb: (TS23, RNA in situ) PMID:21267068
- Fstl1: (TS22, RNA in situ) PMID:17129766
- Fzd10: (TS23, RNA in situ) PMID:21267068
- Fzd3: (TS23, RNA in situ) PMID:21267068
- Fzd4: (TS23, RNA in situ) PMID:21267068
- Gadd45a: (TS22, RNA in situ) PMID:21931791
- Gart: (TS26, RNA in situ)
- Gas1: (TS26, RNA in situ)
- Gas5 (growth arrest specific 5): (TS26, RNA in situ)
- Gata3: (TS23, immunohistochemistry); (TS27, immunohistochemistry)
- Gclc: (TS26, RNA in situ)
- Gcnt1: (TS26, RNA in situ)
- Gcsh: (TS26, RNA in situ)
- Ggt1: (TS21, immunohistochemistry) PMID:2891746
- Gja1 (gap junction protein, alpha 1): (TS23, RNA in situ)
- Glis1 (GLIS family zinc finger 1): (TS23, RNA in situ) PMID:12385751; (TS22, RNA in situ) PMID:12385751
- Gm3134: (TS23, RNA in situ)
- Got2: (TS26, RNA in situ)
- Gpc3: (TS23, RNA in situ)
- Gpi1: (TS26, RNA in situ)
- Gpr176: (TS23, RNA in situ)
- Gprc5a: (TS26, RNA in situ)
- Gprc5c (G protein-coupled receptor, family C, group 5, member C): (TS26, RNA in situ)
- Gpsm3: (TS23, RNA in situ) PMID:21931791
- Greb1: (TS23, RNA in situ)
- Gsdmd: (TS22, RNA in situ) PMID:10322635
- Gsr: (TS26, RNA in situ)
- Gss: (TS26, RNA in situ)
- Hes1: (TS23, immunohistochemistry) PMID:29449451
- Hes5: (TS27, RNA in situ); (TS23, RNA in situ) PMID:19000842
- Hey1: (TS26, RNA in situ); (TS23, RNA in situ) PMID:10403790
- Heyl: (TS23, RNA in situ)
- Hipk2: (TS26, RNA in situ)
- Hmga1: (TS26, RNA in situ)
- Hmga1b: (TS26, RNA in situ)
- Hmgb1: (TS27, RNA in situ)
- Hmgn1: (TS26, RNA in situ)
- Hnf1a: (TS25, RNA in situ) PMID:1685890
- Hnf1b: (TS25, RNA in situ) PMID:1685890; (TS23, RNA in situ); 1 more
- Hnf4a: (TS23, RNA in situ); (TS24, immunohistochemistry) PMID:18803630; 1 more
- Hoxa10: (TS23, RNA in situ)
- Hoxb5: (TS24, RNA in situ) PMID:2458220
- Id1: (TS23, RNA in situ)
- Id2: (TS23, RNA in situ)
- Id3: (TS23, RNA in situ)
- Idh1: (TS26, RNA in situ)
- Igsf5: (TS26, RNA in situ)
- Il6ra (interleukin 6 receptor, alpha): (TS26, RNA in situ)
- Ing4: (TS27, RNA in situ)
- Iqgap2: (TS22, RNA in situ) PMID:21931791
- Irx1: (TS23, RNA in situ)
- Itga3: (TS22, RNA in situ) PMID:21931791; (TS26, RNA in situ)
- Jag1: (TS23, immunohistochemistry) PMID:29449451; (TS23, RNA in situ)
- Jun: (TS22, RNA in situ) PMID:21931791
- Kank1: (TS26, RNA in situ)
- Kcnj1: (TS23, RNA in situ)
- Kcnk1: (TS26, RNA in situ)
- Khsrp: (TS23, RNA in situ)
- Kif5c: (TS21, RNA in situ)
- Kremen1: (TS23, RNA in situ) PMID:21267068; (TS23, RNA in situ) PMID:18346943; 1 more
- Lama1: (TS22, immunohistochemistry) PMID:14697343; (TS27, immunohistochemistry) PMID:19651211; 2 more
- Lamb1: (TS26, RNA in situ)
- Lamc1: (TS26, RNA in situ)
- Lef1: (TS23, immunohistochemistry) PMID:29449451; (TS26, RNA in situ); 1 more
- Lgr4: (TS24, RNA in situ) PMID:21523854
- Lgr6: (TS21, knock-in reporter) PMID:33848015
- Lhx1: (TS25, RNA in situ); (TS23, RNA in situ); 8 more
- Lig1 (ligase I, DNA, ATP-dependent): (TS26, RNA in situ)
- Lmx1b: (TS23, RNA in situ) PMID:9590288
- Lrp6: (TS23, RNA in situ) PMID:21267068
- Lrrn2: (TS26, RNA in situ)
- Ltbp1: (TS23, RNA in situ)
- Macroh2a1: (TS26, RNA in situ)
- Mafb: (TS23, immunohistochemistry) PMID:29449451; (TS22, RNA in situ) PMID:21931791
- Magi2: (TS22, RNA in situ) PMID:21931791
- Map3k7: (TS26, RNA in situ)
- Map7: (TS22, RNA in situ) PMID:9745708
- Mapt: (TS26, RNA in situ)
- Mcm7: (TS26, RNA in situ)
- Mdk (midkine): (TS26, RNA in situ)
- Me3: (TS23, RNA in situ); (TS23, RNA in situ) PMID:19000842
- Met: (TS22, RNA in situ) PMID:7822413
- Mgat5: (TS22, RNA in situ) PMID:21931791
- Mif (macrophage migration inhibitory factor (glycosylation-inhibiting factor)): (TS26, RNA in situ)
- Mta1: (TS27, RNA in situ)
- Mtcl1: (TS26, RNA in situ)
- Mtss1: (TS22, RNA in situ) PMID:21931791
- Mxi1: (TS23, RNA in situ)
- Myc: (TS23, RNA in situ)
- Myo5b: (TS26, RNA in situ)
- Ncam1 (neural cell adhesion molecule 1): (TS21, immunohistochemistry) PMID:3048972; (TS23, immunohistochemistry) PMID:23201013; 3 more
- Nectin2: (TS26, immunohistochemistry) PMID:19116242
- Negr1: (TS26, RNA in situ)
- Nek1: (TS23, immunohistochemistry) PMID:25030234
- Nes: (TS22, RNA in situ) PMID:21931791
- Neurod4: (TS27, RNA in situ)
- Ngfr: (TS26, RNA in situ)
- Niban1: (TS23, RNA in situ)
- Nid1: (TS22, immunohistochemistry) PMID:7925005
- Nid2: (TS22, RNA in situ) PMID:12243745
- Nkx2-4: (TS26, RNA in situ)
- Notch1: (TS22, immunohistochemistry) PMID:17685488
- Nphs1: (TS22, RNA in situ) PMID:21931791
- Nphs2 (nephrosis 2, podocin): (TS22, RNA in situ) PMID:21931791; (TS26, RNA in situ) PMID:16498405
- Npnt: (TS24, RNA in situ) PMID:11546798; (TS21, immunohistochemistry) PMID:11470831
- Npr3: (TS23, RNA in situ) PMID:21931791
- Npy: (TS27, RNA in situ)
- Nuak1: (TS26, RNA in situ)
- Optn: (TS22, RNA in situ) PMID:21931791
- Osr2: (TS23, RNA in situ)
- Pamr1: (TS26, RNA in situ)
- Papss2 (3'-phosphoadenosine 5'-phosphosulfate synthase 2): (TS23, RNA in situ)
- Pard3b: (TS22, RNA in situ) PMID:21931791
- Pax2 (paired box 2): (TS22, immunohistochemistry) PMID:9152004; (TS23, immunohistochemistry); 4 more
- Pax8 (paired box 8): (TS23, RNA in situ) PMID:18346943; (TS23, RNA in situ); 3 more
- Pcp4: (TS26, RNA in situ)
- Pcsk9: (TS23, RNA in situ); (TS26, RNA in situ)
- Pdha1 (pyruvate dehydrogenase E1 alpha 1): (TS26, RNA in situ)
- Pgrmc1: (TS26, RNA in situ)
- Phc1: (TS26, RNA in situ)
- Pi15: (TS26, RNA in situ) PMID:16498405
- Plagl2: (TS27, RNA in situ)
- Plat: (TS22, RNA in situ) PMID:21931791
- Plekha1: (TS26, RNA in situ)
- Plekhh2: (TS22, RNA in situ) PMID:21931791
- Podxl: (TS27, immunohistochemistry) PMID:27542690; (TS22, RNA in situ) PMID:21931791; 1 more
- Podxl2: (TS27, immunohistochemistry) PMID:27542690
- Pole3: (TS27, RNA in situ)
- Por: (TS26, RNA in situ)
- Pou3f1 (POU domain, class 3, transcription factor 1): (TS23, RNA in situ)
- Pou3f3: (TS23, RNA in situ)
- Ppm1l: (TS26, RNA in situ)
- Prdx1: (TS26, RNA in situ)
- Preb: (TS27, RNA in situ)
- Prkci: (TS27, immunohistochemistry) PMID:27542690
- Prnp: (TS23, RNA in situ)
- Prr5l (proline rich 5 like): (TS26, RNA in situ)
- Prss8: (TS26, RNA in situ)
- Ptch1: (TS27, RNA in situ)
- Ptn (pleiotrophin): (TS23, RNA in situ)
- Ptpro: (TS22, RNA in situ) PMID:21931791; (TS23, RNA in situ); 1 more
- Pygo2 (pygopus 2): (TS23, RNA in situ) PMID:21267068
- Rab17: (TS26, RNA in situ) PMID:8486736; (TS24, RNA in situ) PMID:8486736; 1 more
- Rbm47: (TS26, RNA in situ)
- Rcc1: (TS26, RNA in situ)
- Rela: (TS27, RNA in situ)
- Retreg1: (TS26, RNA in situ)
- Rhpn1: (TS23, RNA in situ) PMID:21931791; (TS26, RNA in situ) PMID:16498405
- Rian: (TS23, RNA in situ) PMID:21855964
- Robo1: (TS21, RNA in situ) PMID:10842075
- Robo2: (TS25, RNA in situ) PMID:10842075
- Rora: (TS26, RNA in situ)
- Rtbdn: (TS26, RNA in situ)
- S100g: (TS27, RNA in situ)
- Saa2: (TS22, immunohistochemistry) PMID:19321596
- Sall1: (TS23, RNA in situ)
- Satb2: (TS27, RNA in situ)
- Scrib: (TS26, immunohistochemistry) PMID:20843830
- Sdc1: (TS23, RNA in situ) PMID:1644217
- Sdhd: (TS26, RNA in situ)
- Sema3c: (TS26, RNA in situ)
- Sema3g: (TS26, RNA in situ) PMID:16498405
- Sema5a: (TS23, RNA in situ)
- Sfrp2: (TS26, RNA in situ) PMID:16498405; (TS26, RNA in situ) PMID:9853965; 3 more
- Sgip1: (TS23, RNA in situ) PMID:21931791
- Sim1: (TS26, RNA in situ)
- Sim2: (TS23, RNA in situ) PMID:19000842
- Six2 (sine oculis-related homeobox 2): (TS27, RNA in situ); (TS27, immunohistochemistry); 2 more
- Slc12a2: (TS27, RNA in situ) PMID:16814616
- Slc12a8: (TS26, RNA in situ)
- Slc25a3: (TS26, RNA in situ)
- Slc25a5: (TS26, RNA in situ)
- Slc32a1: (TS23, RNA in situ)
- Slc35a3 (solute carrier family 35 (UDP-N-acetylglucosamine (UDP-GlcNAc) transporter), member 3): (TS26, RNA in situ)
- Slit2: (TS21, RNA in situ) PMID:10842075
- Smarce1: (TS27, RNA in situ)
- Sncaip: (TS23, RNA in situ) PMID:21931791; (TS23, RNA in situ)
- Snrpb: (TS23, immunohistochemistry) PMID:7736591
- Sorl1: (TS26, RNA in situ)
- Sort1: (TS26, RNA in situ)
- Sox11: (TS21, RNA in situ) PMID:9337129; (TS26, RNA in situ) PMID:23559562
- Sox18 (SRY (sex determining region Y)-box 18): (TS23, RNA in situ)
- Sox4: (TS27, RNA in situ)
- Sox7: (TS23, RNA in situ)
- Sox9: (TS28, RNA in situ) PMID:21963425; (TS27, RNA in situ); 6 more
- Sparc: (TS23, RNA in situ)
- Srgap1: (TS22, RNA in situ) PMID:21931791
- Stac2: (TS26, RNA in situ)
- Stard4: (TS23, RNA in situ)
- Stc2: (TS23, RNA in situ) PMID:21386911; (TS23, RNA in situ)
- Steap2: (TS26, RNA in situ)
- Stx3: (TS23, immunohistochemistry) PMID:10469351
- Sult1d1 (sulfotransferase family 1D, member 1): (TS23, RNA in situ)
- Svopl: (TS23, RNA in situ)
- Synpo: (TS23, RNA in situ) PMID:21931791; (TS22, RNA in situ) PMID:21931791
- Tbc1d14: (TS26, RNA in situ)
- Tbc1d8: (TS26, RNA in situ)
- Tcf21 (transcription factor 21): (TS23, RNA in situ)
- Tcf7l1: (TS27, RNA in situ)
- Tdrd5: (TS23, RNA in situ) PMID:21931791
- Tead2: (TS27, RNA in situ)
- Tes: (TS23, RNA in situ)
- Tfap2b: (TS23, RNA in situ)
- Tfdp1: (TS27, RNA in situ)
- Tle5: (TS23, RNA in situ) PMID:21267068
- Tmem100: (TS27, RNA in situ); (TS23, RNA in situ)
- Tmod3: (TS26, RNA in situ)
- Trib2: (TS26, RNA in situ)
- Trim44: (TS27, RNA in situ)
- Trip6: (TS27, RNA in situ)
- Trp53: (TS27, RNA in situ)
- Trp53bp2: (TS26, RNA in situ)
- Tsc22d1: (TS26, RNA in situ)
- Ube4b: (TS26, RNA in situ)
- Ugt2b34: (TS26, RNA in situ)
- Uqcrh: (TS26, RNA in situ)
- Vangl2: (TS24, immunohistochemistry) PMID:20534871
- Vasn: (TS22, knock-in reporter) PMID:22426063
- Vcan: (TS23, RNA in situ)
- Vdr: (TS25, immunohistochemistry) PMID:7573491; (TS23, immunohistochemistry) PMID:7573491
- Vegfa: (TS26, RNA in situ)
- Vwa2 (von Willebrand factor A domain containing 2): (TS27, immunohistochemistry) PMID:19651211
- Wfdc2: (TS23, RNA in situ)
- Wnk4 (WNK lysine deficient protein kinase 4): (TS26, RNA in situ)
- Wnt4: (TS27, RNA in situ) PMID:21963425; (TS27, RNA in situ); 6 more
- Wscd1: (TS26, RNA in situ)
- Wt1: (TS22, immunohistochemistry) PMID:9152004; (TS23, immunohistochemistry) PMID:29449451; 9 more
- Ywhaq: (TS23, RNA in situ)
- Zeb1: (TS23, RNA in situ) PMID:18346943
- Zfp260: (TS22, immunohistochemistry) PMID:16166646
- Zfp87: (TS26, RNA in situ)
- Zfp91: (TS27, RNA in situ)

Further genes annotated to more specific terms (22):
- Anapc11 (anaphase promoting complex subunit 11)
- Bop1 (block of proliferation 1)
- Crip2 (cysteine rich protein 2)
- Fhl1 (four and a half LIM domains 1)
- Foxk2 (forkhead box K2)
- Gtf3a (general transcription factor III A)
- Hmgb2 (high mobility group box 2)
- Irx2 (Iroquois homeobox 2)
- Irx3 (Iroquois related homeobox 3)
- Klf9 (Kruppel-like transcription factor 9)
- Mecom (MDS1 and EVI1 complex locus)
- Polr3k (polymerase (RNA) III (DNA directed) polypeptide K)
- Rad18 (RAD18 E3 ubiquitin protein ligase)
- Rnf114 (ring finger protein 114)
- Rnf146 (ring finger protein 146)
- Rnf220 (ring finger protein 220)
- Sh3rf1 (SH3 domain containing ring finger 1)
- Sin3a (SIN3 transcription regulator family member A)
- Slc2a9 (solute carrier family 2 (facilitated glucose transporter), member 9)
- Timm8b (translocase of inner mitochondrial membrane 8B)
- Trim2 (tripartite motif-containing 2)
- Zfp821 (zinc finger protein 821)

Structure: s-shaped body
Identifier: EMAPA:27756
Parent terms: part of metanephros; part of renal cortex; part of early nephron; part of early tubule
Child terms with annotated genes: renal connecting tubule of s-shaped body (26); distal segment of s-shaped body (42); medial segment of s-shaped body (67); proximal segment of s-shaped body (40)
